# ACTR1A

Organism: Homo sapiens
Source: miEAA, NPInter precursor

microRNAs (2):
- hsa-mir-210
- hsa-mir-148a
